Organism: Xenopus tropicalis
Source: Gene Ontology annotations
Aspect: biological process
Evidence codes: IEA electronic annotation

Genes annotated directly: acts upstream of or within, IEA (10):
- trpm3 (transient receptor potential cation channel, subfamily M, member 3)
- stk4 (serine/threonine kinase 4)
- stk3 (serine/threonine kinase 3)
- tp63 (tumor protein p63)
- trpm6 (transient receptor potential cation channel, subfamily M, member 6)
- trpm1 (transient receptor potential cation channel subfamily M member 1)
- XB5892783 (provisional ortholog of transient receptor potential cation channel subfamily M member 7)
- trpm7 (transient receptor potential cation channel subfamily M member 7)
- tp73 (tumor protein p73)
- tp53 (tumor protein p53)

Further genes annotated to more specific terms (9):
- crtc1 (CREB regulated transcription coactivator 1)
- usp16 (ubiquitin specific peptidase 16)
- tdo2 (tryptophan 2,3-dioxygenase)
- gnmt (glycine N-methyltransferase)
- evl (Enah/Vasp-like)
- crtc2 (CREB regulated transcription coactivator 2)
- atp5if1 (ATP synthase inhibitory factor subunit 1)
- crtc3 (CREB regulated transcription coactivator 3)
- vasp (vasodilator stimulated phosphoprotein)

GO term: protein tetramerization
The formation of a protein tetramer, a macromolecular structure consisting of four noncovalently associated identical or nonidentical subunits.
Identifier: GO:0051262
Synonyms: protein tetramer assembly; protein tetramer biosynthesis; protein tetramer biosynthetic process; protein tetramer formation
Parent terms: is a protein complex oligomerization
Child terms with annotated genes: protein homotetramerization (9)
